Gene list: ZNF444
Species: Homo sapiens
Database: Enrichr library BioPlex 2017
Set type: proteins that physically interact with the named protein or belong to its complex
Resource: http://bioplex.hms.harvard.edu/

Genes (28):
AHCYL1, AHCYL2, CCDC6, CHCHD10, CUL3, EFEMP1, GPR156, P4HA3, PNLIP, PPP2CB, RBM22, RGS20, SCAND1, SCAND3, STRN4, TNFRSF19, VWCE, ZKSCAN3, ZKSCAN4, ZKSCAN8, ZNF174, ZNF232, ZNF24, ZNF263, ZNF397,
ZNF446, ZSCAN30, ZSCAN32
